Organism: Homo sapiens
Source: CellMarker 2.0
Tissue: Lung
Condition: normal

Marker genes (1):
- SOSTDC1 (sclerostin domain containing 1): experiment (PMID 34030460)

Cell type: Aerocyte endothelial cell, Lung
Papers: Integrated Single-Cell Atlas of Endothelial Cells of the Human Lung. Circulation 2021 (PMID 34030460)
